ISCU (Homo sapiens): relations recorded in curated interaction databases

ISCU interacts with AGTRAP (IntAct/BioGRID) [PMID 25416956]; BANP (IntAct/BioGRID) [PMID 25416956]; CBY2 (IntAct/BioGRID) [PMID 32296183]; CCDC136 (BioGRID) [PMID 32296183]; CCDC172 (IntAct/BioGRID) [PMID 25416956]; CS (BioGRID) [PMID 34079125]; CUL3 (BioGRID) [PMID 35563538]; DVL2 (BioGRID) [PMID 34299191]; FAM9B (IntAct/BioGRID) [PMID 25416956]; FXN (IntAct) [PMID 31101807]; GOLGA2 (IntAct/BioGRID) [PMID 25416956]; GOLGA6L9 (IntAct/BioGRID) [PMID 32296183]; HPRT1 (IntAct/BioGRID) [PMID 25416956, 31515488]; HSCB (IntAct/BioGRID) [PMID 24573684, 24606901, 28380382]; HSPA9 (IntAct) [PMID 24606901]; IKZF1 (IntAct/BioGRID) [PMID 25416956]; IMPA1 (BioGRID) [PMID 26344197]; KRT34 (IntAct/BioGRID) [PMID 32296183]; KRT40 (IntAct/BioGRID) [PMID 25416956]; LNX1 (IntAct/BioGRID) [PMID 25416956]; LONRF1 (IntAct/BioGRID) [PMID 28514442, 33961781]; LYRM4 (IntAct/BioGRID) [PMID 27499296, 31101807, 33961781]; LYRM7 (IntAct/BioGRID) [PMID 28380382]; MDH2 (BioGRID) [PMID 32877691]; MID2 (IntAct/BioGRID) [PMID 25416956].
ISCU interacts with NECAB2 (IntAct/BioGRID) [PMID 21516116, 25416956]; NFS1 (IntAct/BioGRID) [PMID 24573684, 31101807]; NUP62 (IntAct/BioGRID) [PMID 25416956, 32296183]; PDHA1 (BioGRID) [PMID 34079125]; PDK1 (IntAct/BioGRID) [PMID 29568061]; PICK1 (IntAct/BioGRID) [PMID 32296183]; PPP1R12B (BioGRID) [PMID 33961781]; RBL2 (IntAct) [PMID 17531812]; RNF123 (BioGRID) [PMID 29676528]; SDHAF1 (IntAct) [PMID 26749241]; SDHB (IntAct) [PMID 24606901, 26749241]; SFN (IntAct/BioGRID) [PMID 15778465, 36931259]; THEM5 (BioGRID) [PMID 33961781]; TMEM184A (IntAct/BioGRID) [PMID 28514442, 33961781]; TRAP1 (BioGRID) [PMID 34079125]; UQCRFS1 (IntAct/BioGRID) [PMID 28380382]; YWHAB (IntAct) [PMID 17353931]; YWHAE (IntAct/BioGRID) [PMID 35271311, 36931259]; YWHAG (IntAct/BioGRID) [PMID 36931259]; YWHAH (IntAct/BioGRID) [PMID 28514442, 33961781, 36931259]; YWHAZ (BioGRID) [PMID 35271311]; ZRANB1 (BioGRID) [PMID 35944360].
ISCU is affected by pyridoxal 5'-phosphate(2-) (IntAct) [PMID 14681455, 27519411, 29097656, 29219157, 34199378].
ISCU is in a complex with FDX2 (IntAct) [PMID 14681455, 27519411, 29097656, 29219157, 34199378]; FXN (IntAct) [PMID 14681455, 27519411, 29097656, 29219157, 34199378]; LYRM4 (IntAct) [PMID 14681455, 27519411, 29097656, 29219157, 34199378]; NDUFAB1 (IntAct) [PMID 14681455, 27519411, 29097656, 29219157, 34199378]; NFS1 (IntAct) [PMID 14681455, 27519411, 29097656, 29219157, 34199378].